Disease: ALG1-CDG
Species: Homo sapiens
Database: Orphanet rare diseases and associated genes
Description: A severe form of congenital disorders of N-linked glycosylation characterized by severe developmental and psychomotor delay, muscular hypotonia, intractable early-onset seizures, and microcephaly. Additional features include altered blood coagulation with a high probability of hemorrhages or thromboses, nephrotic syndrome, ascites, hepatomegaly, cardiomyopathy, ocular manifestations (strabismus, nystagmus), and immunodeficiency. The disease is caused by loss-of-function mutations in the gene ALG1 (16p13.3).
Identifier: ORPHA:79327
Parent terms: is a Disorder of protein N-glycosylation; is a Congenital disorder of glycosylation with epilepsy as a major feature; is a Rare syndromic intellectual disability without multiple congenital anomalies/dysmorphic syndrome

Associated genes (1):
- ALG1 (ALG1 chitobiosyldiphosphodolichol beta-mannosyltransferase): disease-causing germline mutation(s) (loss of function), PMID:20301507
